intrinsic apoptotic signaling pathway in response to oxidative stress (GO:0008631)
Homo sapiens, miEAA, GO Annotations indirect mature

microRNAs (211):
hsa-miR-1182, hsa-miR-548z, hsa-miR-16-5p, hsa-miR-4646-5p, hsa-miR-26b-5p, hsa-miR-4455, hsa-miR-6768-3p, hsa-miR-642b-3p, hsa-let-7a-5p, hsa-miR-1294, hsa-miR-5692b, hsa-miR-548bb-3p, hsa-miR-6760-3p, hsa-miR-105-5p, hsa-miR-1305, hsa-miR-4524b-5p, hsa-let-7i-5p, hsa-miR-15b-5p, hsa-miR-34a-5p, hsa-miR-140-5p, hsa-miR-4448, hsa-miR-5191, hsa-miR-1262, hsa-miR-374b-5p, hsa-miR-548am-3p,
hsa-miR-301a-3p, hsa-miR-4458, hsa-miR-374a-5p, hsa-miR-548an, hsa-miR-181c-5p, hsa-let-7c-5p, hsa-miR-4314, hsa-miR-548ae-3p, hsa-miR-190a-3p, hsa-miR-548p, hsa-miR-181a-5p, hsa-miR-4484, hsa-miR-548aj-3p, hsa-miR-6739-3p, hsa-miR-3924, hsa-miR-6772-3p, hsa-miR-6885-3p, hsa-miR-4257, hsa-miR-4524a-5p, hsa-miR-27b-3p, hsa-miR-6772-5p, hsa-miR-5007-5p, hsa-miR-513a-5p, hsa-miR-642a-3p, hsa-miR-646,
hsa-miR-548x-3p, hsa-miR-340-5p, hsa-miR-4524b-3p, hsa-miR-6845-3p, hsa-miR-302d-5p, hsa-miR-181d-5p, hsa-miR-7856-5p, hsa-miR-671-5p, hsa-miR-377-5p, hsa-miR-2467-3p, hsa-miR-31-3p, hsa-miR-4316, hsa-miR-486-3p, hsa-miR-562, hsa-miR-6830-3p, hsa-miR-510-5p, hsa-miR-195-5p, hsa-miR-877-3p, hsa-miR-92a-3p, hsa-miR-1302, hsa-miR-548ao-5p, hsa-miR-148b-5p, hsa-miR-589-3p, hsa-miR-548d-3p, hsa-miR-19b-3p,
hsa-miR-548h-3p, hsa-miR-548ax, hsa-miR-484, hsa-miR-6499-3p, hsa-miR-129-5p, hsa-miR-3120-5p, hsa-miR-1303, hsa-miR-503-5p, hsa-miR-6736-5p, hsa-miR-548f-5p, hsa-miR-19a-3p, hsa-miR-15a-5p, hsa-miR-495-5p, hsa-miR-6807-5p, hsa-miR-101-3p, hsa-miR-200c-5p, hsa-miR-6079, hsa-miR-4506, hsa-miR-548x-5p, hsa-miR-302b-5p, hsa-miR-186-5p, hsa-miR-615-3p, hsa-miR-29a-3p, hsa-miR-3148, hsa-miR-145-5p,
hsa-miR-654-3p, hsa-miR-4796-5p, hsa-miR-548e-5p, hsa-miR-578, hsa-miR-1250-3p, hsa-miR-6511a-5p, hsa-let-7e-5p, hsa-miR-555, hsa-miR-3925-3p, hsa-miR-6888-3p, hsa-miR-7156-5p, hsa-miR-6895-3p, hsa-miR-548g-5p, hsa-miR-4695-5p, hsa-miR-153-5p, hsa-miR-1251-3p, hsa-miR-1277-5p, hsa-miR-6856-3p, hsa-miR-6086, hsa-miR-6504-3p, hsa-miR-425-5p, hsa-miR-5011-5p, hsa-miR-4280, hsa-miR-6516-5p, hsa-miR-3192-5p,
hsa-miR-23b-5p, hsa-miR-335-3p, hsa-miR-548j-3p, hsa-miR-4500, hsa-miR-590-3p, hsa-miR-769-3p, hsa-miR-124-3p, hsa-miR-6843-3p, hsa-miR-4677-5p, hsa-miR-1224-3p, hsa-miR-382-5p, hsa-miR-6506-5p, hsa-miR-1910-3p, hsa-miR-155-5p, hsa-miR-2278, hsa-miR-609, hsa-miR-98-5p, hsa-miR-26a-1-3p, hsa-miR-193a-5p, hsa-miR-3976, hsa-miR-202-5p, hsa-let-7b-5p, hsa-miR-511-5p, hsa-miR-221-3p, hsa-miR-4517,
hsa-miR-497-5p, hsa-let-7d-5p, hsa-miR-369-3p, hsa-miR-3612, hsa-miR-4298, hsa-miR-3658, hsa-miR-545-3p, hsa-miR-202-3p, hsa-miR-6848-3p, hsa-miR-664b-3p, hsa-miR-29b-2-5p, hsa-miR-619-5p, hsa-miR-200a-3p, hsa-miR-582-5p, hsa-miR-138-1-3p, hsa-miR-4268, hsa-let-7g-5p, hsa-miR-650, hsa-miR-6874-3p, hsa-miR-26a-5p, hsa-miR-181b-5p, hsa-miR-6741-5p, hsa-miR-6509-3p, hsa-miR-208a-5p, hsa-miR-548aq-3p,
hsa-miR-410-3p, hsa-miR-455-3p, hsa-miR-187-5p, hsa-miR-6828-5p, hsa-miR-128-3p, hsa-miR-4701-3p, hsa-miR-208b-5p, hsa-miR-20a-5p, hsa-miR-548aj-5p, hsa-let-7f-5p, hsa-miR-579-3p, hsa-miR-766-3p, hsa-miR-148a-5p, hsa-miR-6838-5p, hsa-miR-676-5p, hsa-miR-27a-3p, hsa-miR-5694, hsa-miR-218-5p, hsa-miR-141-3p, hsa-miR-627-3p, hsa-miR-5696, hsa-miR-548ac, hsa-miR-103a-3p, hsa-miR-4273, hsa-miR-548ah-3p,
hsa-miR-4775, hsa-miR-204-3p, hsa-miR-5692c, hsa-miR-4524a-3p, hsa-miR-181a-2-3p, hsa-miR-5585-5p, hsa-miR-130b-5p, hsa-miR-1-3p, hsa-miR-424-5p, hsa-miR-4753-3p, hsa-miR-375-3p
